MLLT10 (Homo sapiens): relations recorded in curated interaction databases

MLLT10 interacts with AFF1 (BioGRID) [PMID 21030982]; BRD3 (BioGRID) [PMID 30554943]; CENPJ (IntAct/BioGRID) [PMID 26638075]; CTNNB1 (IntAct/DIP/BioGRID) [PMID 20203130, 21103407]; DAXX (BioGRID) [PMID 33961781]; DISC1 (IntAct/BioGRID) [PMID 17043677, 31413325]; DOT1L (BIND/IntAct/DIP/BioGRID) [PMID 15851025, 20203130, 20431927, 21103407, 24981860, 26496610]; ECI2 (HPRD) [PMID 15851025]; EEF1D (IntAct/BioGRID) [PMID 24981860, 33961781]; ELAVL1 (BioGRID) [PMID 19322201]; EPS15 (IntAct/BioGRID) [PMID 35044719]; ERG (IntAct/BioGRID) [PMID 35140242]; EXOC1 (IntAct) [PMID 31413325]; FEV (IntAct/BioGRID) [PMID 35140242]; FHL2 (IntAct) [PMID 22829078]; FOXI1 (IntAct/BioGRID) [PMID 32296183]; H1-5 (IntAct/BioGRID) [PMID 30021884]; H2BC21 (BioGRID) [PMID 35271311]; HNF1B (IntAct/BioGRID) [PMID 32296183]; HPCA (IntAct/BioGRID) [PMID 32296183]; KIF6 (IntAct/BioGRID) [PMID 28514442]; KLF5 (IntAct/BioGRID) [PMID 35140242]; MAGEA8 (BioGRID) [PMID 33961781]; MLLT1 (BIND/IntAct/BioGRID/HPRD) [PMID 15856011, 20203130, 20431927]; MLLT3 (IntAct/BioGRID) [PMID 20203130, 20854876].
MLLT10 interacts with MLLT6 (IntAct/BioGRID) [PMID 20203130, 28514442, 33961781]; NCALD (IntAct/BioGRID) [PMID 32296183]; NDEL1 (IntAct/BioGRID) [PMID 17043677, 31413325]; PFDN1 (BioGRID) [PMID 33961781]; PFN1 (IntAct/BioGRID) [PMID 24981860]; PMF1 (IntAct/BioGRID) [PMID 28514442]; POU2F1 (IntAct/BioGRID) [PMID 32296183]; POU6F2 (IntAct/BioGRID) [PMID 32296183]; RBPMS (IntAct/BioGRID) [PMID 32296183]; RGPD5 (HPRD) [PMID 11774384]; RGPD6 (HPRD) [PMID 11774384]; SKP1 (IntAct) [PMID 20203130]; SMARCB1 (BioGRID) [PMID 11756182]; SMG7 (BioGRID) [PMID 29395067]; SOD1 (IntAct/BioGRID) [PMID 24981860]; SS18 (BioGRID/HPRD) [PMID 11423977]; SSRP1 (BioGRID) [PMID 35271311]; SSX2 (BioGRID) [PMID 11423977]; SSX2B (BioGRID) [PMID 11423977]; TCF4 (IntAct/DIP) [PMID 21103407]; TCP10L (IntAct/BioGRID) [PMID 28514442, 33961781]; TLE3 (BioGRID) [PMID 37689310]; TMPO (IntAct/BioGRID) [PMID 26496610]; TOP3B (BioGRID) [PMID 35748872]; UBE2I (IntAct/BioGRID) [PMID 26496610].
MLLT10 interacts with VEZF1 (IntAct/BioGRID) [PMID 32296183]; YEATS4 (BioGRID/HPRD) [PMID 11756182]; ZNF526 (IntAct/BioGRID) [PMID 26496610]; ZRANB1 (BioGRID) [PMID 35944360].